# propoxur

Organism: Homo sapiens
Source: DSigDB
Evidence: text mining of abstracts

Genes named with it (5):
- DDT (D-dopachrome tautomerase): PMID 23427658, 22974492, 20962731, 23050856, 21570940, 21575154
- PALLD (palladin, cytoskeletal associated protein): PMID 23427658, 25016118, 22974492, 20962731, 21570940, 21264325
- CYGB (cytoglobin): PMID 24593293, 22397726, 23715182, 21308761, 22041748
- AATF (apoptosis antagonizing transcription factor): PMID 20521626, 22817559, 22817559, 23219600, 20809544
- ACHE (acetylcholinesterase (Yt blood group)): PMID 25016118, 21268698, 21264325, 24278220, 20096355, 23803527
